Organism: Drosophila melanogaster
Source: Alliance of Genome Resources curated wild-type expression

Genes expressed here (4):
- CalpA (Calpain-A): (adult stage, immunohistochemistry) PMID:7823949
- Ilp2 (Insulin-like peptide 2): (adult stage, in situ reporter) PMID:21209905
- repo (reversed polarity): (embryonic stage 11, immunohistochemistry) PMID:12835378; (embryonic stage 10, immunohistochemistry) PMID:12835378
- unpg (unplugged): (embryonic stage 14, in situ reporter) PMID:12702651; (embryonic stage 13, in situ reporter) PMID:12702651

Further genes annotated to more specific terms (48):
- beat-Vc (beaten path Vc)
- btd (buttonhead)
- cas (castor)
- ChAT (Choline acetyltransferase)
- dac (dachshund)
- Dh31 (Diuretic hormone 31)
- Dh44 (Diuretic hormone 44)
- dnc (dunce)
- Dop1R1 (Dopamine 1-like receptor 1)
- Dr (Drop)
- ems (empty spiracles)
- en (engrailed)
- ey (eyeless)
- Fas2 (Fasciclin 2)
- fuss (fussel)
- gcm (glial cells missing)
- Gfrl (Glial cell line-derived neurotrophic family receptor-like)
- Gr66a (Gustatory receptor 66a)
- gsb (gooseberry)
- hb (hunchback)
- hh (hedgehog)
- hkb (huckebein)
- ind (intermediate neuroblasts defective)
- klu (klumpfuss)
- Kr (Kruppel)
- l(1)sc (lethal of scute)
- lab (labial)
- lbe (ladybird early)
- Lgr3 (Leucine-rich repeat-containing G protein-coupled receptor 3)
- mGluR (metabotropic Glutamate Receptor)
- mirr (mirror)
- nub (nubbin)
- Oamb (Octopamine receptor in mushroom bodies)
- oc (ocelliless)
- ort (ora transientless)
- Pdfr (Pigment-dispersing factor receptor)
- Proc (Proctolin)
- qsm (quasimodo)
- slp1 (sloppy paired 1)
- sNPF (short neuropeptide F precursor)
- svp (seven up)
- Tab2 (TAK1-associated binding protein 2)
- Tk (Tachykinin)
- toy (twin of eyeless)
- Vmat (Vesicular monoamine transporter)
- vnd (ventral nervous system defective)
- vvl (ventral veins lacking)
- wg (wingless)

Structure: tritocerebrum
Neuromere of intercalary segment, located between the deutocerebrum and the gnathal ganglion (Urbach and Technau, 2003; Hartenstein et al., 2018).
Identifier: FBbt:00003999
Synonyms: tritocerebral neuromere
Parent terms: is a neuromere; part of intercalary segment; part of supraesophageal ganglion
Child terms with annotated genes: embryonic tritocerebrum (5); tritocerebral neuroblast (26); larval tritocerebrum (6); adult tritocerebrum (19)
